# PMC9250250-12987 2022 351 MOESM2 ESM.xlsx-Table S2-Table S2 Spearman S Rank Correlation With COL6A2 To Extract CAA-specific And Vascular-Specific Pathological Changes TSHZ1

Organism: Homo sapiens
Source: Enrichr library Rummagene transcription factors
Set type: gene sets mined from supplementary tables of open-access papers
Resource: https://rummagene.com/

Genes (42):
PABPC4, RAB5B, COL6A2, F13A1, APOE, NDUFA2, NDUFA8, PRKAR2B, GFAP, CD44, FBN1, HSPH1, PRDX6, VARS1, ACTN2, EXOC6B, FN1, NCSTN, GSTO1, COL6A3, STX1A, CYB5R3, COX4I1, PSME1, LDHA,
RAB3A, SV2B, ACOX1, PTGES3, FKBP4, DUSP3, ARHGAP1, GNG12, FARSA, CLU, PML, COL6A1, PPP2R2A, ATP2A2, S100A6, OLFM1, PCBP1

Study: PMC9250250
